Organism: Homo sapiens
Source: miEAA, NPInter precursor

microRNAs (6):
hsa-mir-137, hsa-mir-148b, hsa-mir-181c, hsa-mir-181d, hsa-mir-32, hsa-mir-98

microRNA set: CD46
